Phenotype: resistance to chemicals: decreased (azaserine)
Species: Saccharomyces cerevisiae S288C
Database: Saccharomyces Genome Database phenotype annotations
Parent terms: is a resistance to chemicals: decreased

Genes whose perturbation gives this phenotype (10):
- BIT61 (Bit61p): null, large-scale survey PMID:10407277
- CYK3 (Cyk3p): null, large-scale survey PMID:10407277
- IES2 (Ies2p): null, large-scale survey PMID:10407277
- NNR1 (NADHX epimerase): null, large-scale survey PMID:10407277
- PPN2 (putative serine/threonine-protein phosphatase): null, large-scale survey PMID:10407277
- RTT101 (cullin RTT101): null, large-scale survey PMID:10407277
- RTT106 (Rtt106p): null, large-scale survey PMID:10407277
- SDH9 (succinate dehydrogenase SDH9): null, large-scale survey PMID:10407277
- SUN4 (putative glucosidase SUN4): null, large-scale survey PMID:10407277
- VAC7 (Vac7p): null, large-scale survey PMID:10407277
